# Bladder neck obstruction

Organism: Rattus norvegicus
Source: miEAA, MNDR mature

microRNAs (1):
rno-miR-133a-3p
